Organism: Homo sapiens
Source: Harmonizome dataset GO Biological Process Annotations 2015
Set type: biological process

Genes (140):
AAAS, AGFG1, AHCTF1, ALKBH5, ALYREF, ATXN2, BUD13, CASC3, CDC40, CHTOP, CKAP5, CPSF1, CPSF2, CPSF3, DDX19A, DDX19B, DDX25, DDX39A, DDX39B, DHX38, EIF4A3, EIF4E, EIF5A, EIF5A2, EIF5AL1,
ENY2, FMR1, FYTTD1, G3BP2, GLE1, HHEX, HNRNPA1, HNRNPA1L2, HNRNPA2B1, IGF2BP1, IGF2BP2, IGF2BP3, IWS1, KHSRP, KIF5C, LRPPRC, MAGOH, MAGOHB, MCM3AP, MRPL18, MVP, MX2, MYO1C, NCBP1, NCBP2,
NDC1, NOL6, NUP107, NUP133, NUP153, NUP155, NUP160, NUP188, NUP205, NUP210, NUP214, NUP35, NUP37, NUP42, NUP43, NUP50, NUP54, NUP58, NUP62, NUP85, NUP88, NUP93, NUP98, NXF1, NXF3,
NXF5, NXT1, NXT2, PABPN1, PHAX, PNPT1, POLDIP3, POLR2D, POM121, QKI, RAE1, RANBP17, RANBP2, RBFOX1, RBM8A, RFTN1, RFTN2, RNPS1, RPSA, RTRAF, SARNP, SEC13, SEH1L, SENP2, SIDT1,
SIDT2, SLBP, SMG1, SMG5, SMG6, SMG7, SNUPN, SRRM1, SRSF1, SRSF10, SRSF11, SRSF2, SRSF3, SRSF4, SRSF5, SRSF6, SRSF7, SRSF9, SUPT6H, THOC1, THOC2, THOC3, THOC5, THOC6, THOC7,
TNKS, TPR, TSC1, TST, U2AF2, UPF1, UPF2, UPF3A, UPF3B, XPO1, XPO5, XPO7, XPOT, ZC3H11A, ZC3H3

Set: establishment of rna localization
The directed movement of RNA to a specific location. (Gene Ontology, GO_0051236)
Link: http://amigo.geneontology.org/amigo/term/GO:0051236
